Organism: Homo sapiens
Source: Harmonizome dataset Klijn et al., Nat. Biotechnol., 2015 Cell Line Gene Expression Profiles
Set type: cell line
Association: gene-cell line associations by differential expression of gene across cell lines
Measurement: gene expression by RNA-seq

High expression (1499):
PDK1, FANCE, GLO1, ADGRA2, CCDC136, ERLIN1, LOC100507520, SRPK1, ZNF76, PPP3R1, ANXA2R, MCM6, HAT1, HS1BP3, PXK, DEF6, FKBP5, SETDB2, PPP6R1, SF3B1, BMI1, VPS13C, SLC25A12, KCNAB2, MIR4712,
TNFSF13B, GLB1, AK2, MOSPD3, FAH, LRPAP1, DMXL2, PDCD7, ZNG1B, UBOX5, SLC75A1, METAP1D, TRPM7, MARS2, WHAMMP1, CCDC22, STIMATE, MYCBP2, UBOX5-AS1, XPO5, TRAIP, MAPK14, ARMH1, PSTPIP1, DENND3,
RPL10A, PTPRA, LINC00926, ANAPC1, ITGB2, RCBTB1, EIF4E3, CUL9, CDAN1, LTB4R2, RASSF2, ACSS1, QTGAL, DUT, STIMATE-MUSTN1, MEIS1, SNORA56, MYB, RNF24, DYNC1I2, TRERF1, SRF, SLC19A1, MVB12B, CNPY3,
SCNN1D, TMEM266, C20orf96, FBXO43, IDH3B, CLDND2, COLGALT1, COMMD3-BMI1, VPS16, TBC1D2B, ANKLE1, ADISSP, NANP, ZNF318, CLPX, RUSF1, TEX22, MAN2B1, TAF1, SPG21, EDEM2, POLD1, COLQ, SLC5A2, STK35,
SNX1, SLC66A2, AARS2, ADPGK-AS1, LOC100507419, MTMR14, SOWAHD, ANP32A, SUV39H1, PHKA2, INSIG1, ULK3, FAM78A, UAP1L1, ARHGAP11A, GABPB1-AS1, RFX2, MMP25, TPP2, MAPKAPK3, ANKRD27, MST1P2, SLC29A1, HPS1, RNF8,
MAPK12, PHKA2-AS1, CDADC1, TOP2B, TREX2, TAF1L, ZNF280C, LOC155060, NUP210, RNF220, L3MBTL1, TJAP1, MIS18A, MIR1914, MIR647, CCDC66, ZFYVE26, KCNAB1, USP4, IREB2, C8G, MAN2C1, DOP1B, TRPM2, STAR,
LRCH4, EHMT2, ATP8B3, GFI1, KIF15, MAN2B2, COPS2, DOK3, C19orf38, APH1B, SLC39A3, CYP4V2, ZNF438, HERC2P10, CHSY1, NOD1, CEBPA, SRSF4, GANC, PMS1, PIAS1, KLHDC3, PCNA-AS1, MYO1F, LOC283887,
ZFP36L2, DOCK11, LOC202181, MRPL2, TRMT44, OSCAR, C1orf162, LOC100129518, RPS15, MFNG, CORO1A, RASGRP4, HCST, ARRB2, PARP16, CMTR1, WAS, WASHC1, HERC1, USP20, LOC100131655, NBPF3, RASSF1, FBXO10, GPALPP1,
LOC100134822, UBR2, LOC284600, GALK2, LINC00539, TAF8, CD4, RCBTB2, DYNLT2, KTI12, ARHGEF6, LONP1, MIR4685, WIPF1, CTBP1, DIS3L, RNASEH2B, P4HB, CLTCL1, CAPG, NPAS1, TMEM86B, EMILIN2, BTBD18, APOBR,
SNRK, KLHL31, FCER1G, KCNJ5-AS1, ADCY4, ANAPC4, LOC100130691, FES, PPARD, ABCB7, ITIH4, TGFBR1, MAVS, CLYBL, SLC25A30, PPIG, DENND1A, MIR4746, LCP1, ZNF768, RTF1, RPS15AP10, ARMC5, PHF7, SIRPB2,
GTF3C3, TBP, C15orf61, NFYA, NSMAF, MUSTN1, ARHGEF1, EEF1AKMT3, TFAP2E, MYO1G, PIK3CD, LOC100508782, WDR88, SCARNA15, NAA80, TFDP1, ADPGK, MIR4641, SLC25A28, CAT, GABPB1-IT1, ZCCHC3, CARD9, RAD54L, CAB39L,
UCN, LAS1L, WDR27, SNUPN, TBC1D22B, ABHD17A, RPS6KA1, FDFT1, NICN1, PCIF1, ST20-AS1, LOC100506114, SPEF1, RAET1K, RPL7L1, IRF5, HERC2P2, MTHFSD, SCCPDH, FRAT2, VARS2, TSNARE1, ARHGAP4, TBC1D14, CCDC13,
REEP4, RPGR, LYL1, PLCB2, MIR17HG, HOMER3, PPP1R27, PYCARD-AS1, MSN, LOC100288152, SNAI3, PCED1A, GIGYF1, ERICH1, USP8, GNMT, SATB1, TUBGCP3, NBPF14, ROPN1L, GAS6-AS1, SEC31B, MSH5, PSMG1, CCDC61,
NCKAP1L, OPRL1, DGKZ, AGTRAP, DIAPH2, TSC22D4, ARIH1, LYST, ARL8B, RRM2, ALOX12, PDCD11, NPRL2, MX2, DOT1L, WASH2P, SSB, SNRPB, POLG, POLR1C, ZNF767P, IL17RA, CUEDC2, SAXO4, ATP5MC3,
GCDH, SKIC8, CCNJ, NAPRT, MAP2K5, ESD, ZMYM4, INKA1, CPSF1, TBXAS1, RGS19, CWC22, MSH5-SAPCD1, CUL4A, CTU1, ORAI3, ACTR3, MED20, SIRT2, PCYT2, MIR4695, MLST8, PLPPR3, C21orf58, BCKDHA,
MMS19, OSGEPL1, NUCB2, AGO4, LEO1, MCM3, PDCD6IP, LOC100133331, CLCN7, FRAT1, PRPF40A, UBE2Q2P1, CFAP119, MAD1L1, TSGA10, AFG1L, SNHG21, HYAL3, BAP1, ZSCAN5B, LIPT1, ZNF343, BATF3, KHSRP, RNH1,
KCTD20, SLC38A12, FCHO1, STAB2, RENBP, POC1A, CLK3, HEXA-AS1, PYCARD, ZNF275, SNORD56, NGLY1, FOXP4, HADHA, C2, ALDH18A1, TONSL, TBC1D20, NOCT, QPCTL, TAFAZZIN, ASIC1, ABCB10, ANP32A-IT1, IQCH-AS1,
ARGLU1, ACAP1, TWF2, GMIP, ACAT2, CLN6, GEMIN2P2, NUP43, TAOK3, SLC25A41, ZNF451, C6orf89, PCYOX1L, ALDH16A1, DLX1, NFKBIE, LTC4S, BRPF1, NXT1, MYBPC3, AMER1, ADAT2, PHF11, DNM1P35, GALK1,
ATP6AP1L, LAT2, IDUA, LOC286437, PCSK4, PCNA, HEMK1, DNPH1, THRAP3, LPAR2, INTS6-AS1, NLRC4, DFFB, SAP25, MIIP, NBEAL2, RBM26, ORC1, RPUSD3, DAZAP1, RRP1B, WDSUB1, LOC100293704, CSGALNACT2, FUT4,
SRSF11, DENND2D, FOXD2-AS1, PCDH12, FRS3, SYNE3, ANP32AP1, SHKBP1, FBXL19, CFD, LSS, FAM219B, RCCD1, RNF123, RAB37, BAHCC1, SH3BP2, NEK3, PKNOX1, CFP, ATF2, STK26, KIRREL2, CARS2, PIWIL4,
RAB27A, SNORA51, STAT5A, ARL17A, LOC100294341, PPP2R5D, NOLC1, ARHGAP19, E2F8, OAZ1, ATF6B, CTBP1-AS, LOC100129931, CCDC93, SULT1A1, RAB3GAP2, GTF2H4, SNORD119, INTS6L, CCDC154, LRP3, LBR, CTSD, MTHFR, SETD4,
HMG20A, LTB4R, ACOX3, RP2, TOP1MT, RGS9BP, CIAO2A, SNORD38B, LYSMD2, SIN3A, RSRP1, KAT8, EBPL, ATG16L2, LOC642846, ITGAX, MID1IP1, CROCCP2, DNAJC17, NEU3, FLJ44635, MTFR2, TRIM65, FEM1B, RBM44,
ARHGAP19-SLIT1, TMCO4, MYO9B, PPIP5K2, CCNB2, EIF5B, SLC26A6, IMP3, BYSL, PCBP1, LINC00933, OBI1, PPIH, ARID3C, POLN, PGPEP1, ANKRD23, RNF166, MROH1, IL6R, IRF2BP2, GRAMD4, TSNAX-DISC1, SNORA59A, POLR1H,
LAMP2, LYG1, CEP152, ABRACL, SAPCD1, POLA1, LGALS9, CHAD, MRPS26, PDE6G, ZMYM3, CUL7, RNASET2, GRB10, LENG8, EXOSC7, HNRNPA3, CIDEB, AUNIP, ZDHHC14, INAFM2, ARR3, TAMM41, ARRDC2, LRRC37A2,
RASA3, PDHA1, POLR2M, PCM1, NLRC3, SEMA3G, HUWE1, GRK2, TMEM160, MIR630, ARID3A, CCDC88A, TMC3, EBP, MRPL55, RPS10P7, TTLL3, NPEPL1, LOC286367, MIS18BP1, HDAC6, MIR939, RNF130, F8, MINAR1,
PHKG2, PI4KA, SIGLEC10, YARS1, THOC2, CPAP, BNIP2, VPS8, ALDH4A1, EYA3, SAMD10, MIR4517, GGA2, SLC2A5, CSK, CEP83, PROCA1, FARSA, PDS5A, ARHGAP9, MAN2A2, WDR4, MKRN2, PTPN7, IFT57,
SNORA20, ASAH1, ACTR2, NIPSNAP3B, ZMYM6, GAB3, PPP5D1P, CYB5R5, SULT1A2, ZRANB2, TBC1D5, PRR14, LTV1, TUBGCP4, DOK1, PRDM12, INTS14, CCER2, AZI2, PIGB, SLC43A1, PALB2, PFKL, NBPF11, ZC3H15,
KATNA1, HEMK2, ZSCAN5A, SF3A3, STAC3, ABHD14A, FRMD3, RCC2, CENPW, IL10RB, ESYT2, SLC7A5P2, VHL, NPTXR, TASOR, SACM1L, RASSF4, CARD8, HERC2, FANCD2, ZNF609, QARS, BDH1, KIAA1958, SRM,
RALB, REL, ANKRD10, VAMP7, ARHGAP45, KLC4, RPUSD2, CLASRP, TELO2, TPRA1, FBXO6, PRMT2IP, UPB1, ANKRD36, PPP1R12C, HAUS7, EDEM3, STK11, LOC100505564, LOC100288069, ITGAM, MYL5, MIR25, ALDH8A1, ZNF280D,
LOC100288637, CTDP1, PABIR3, ZC3H13, ATG3, TYRO3, NFE2, NPIPA5, NDUFS7, NMI, GK, SCMH1, OSBPL5, SLC7A5P1, SIRPA, ZNF182, PSD4, PCCA, MACROD1, LZTFL1, AKR1A1, BST1, CAMKK2, SCAMP2, DCST1,
ARID1B, GNAI2, EEF2K, SF3B5, GLUL, APRG1, CORO7, EOLA1, AGTPBP1, CDC5L, DISC1, PTDSS1, SMC1A, LRP8, CACNB4, APEH, GRIN3B, COX5A, CELF6, CLCN6, PSMA4, CDCA7L, RTN4R, INCA1, NCR3LG1,
PILRA, LDB1, SAYSD1, NEIL1, MYSM1, KIAA1586, LOC729088, HTT, SPACDR, SLC2A9, PRRC2A, ROGDI, LOC171391, FOXD2, PPIL1, TFB1M, ITPKA, PJVK, INTS10, ST20, ERCC6L, PAQR6, DDX12P, PHF10, MIR106B,
PIF1, FLJ38717, TENT5A, MIR762, FHL3, SH3KBP1, SEPTIN3, RBBP7, SRRM1, LINC01347, GRIN3A, MPP1, C16orf86, SLC25A37, SF3B6, LIG1, TOMM6, HDAC10, SLC8B1, RUVBL2, OLA1, ANKRD36C, FLRT1, ATG7, COMMD3,
ZNF646, MYO7A, ADA, FAM229A, DARS1, COL9A2, PAQR8, ARHGDIB, PIGN, SNORD57, SMG1P7, ADM5, CNTRL, SKOR1, MIR3934, MST1, DNASE2, VILL, UQCRC1, SNORD55, CCDC30, CATSPERQ, AMT, TRAF3IP3, SUGP2,
TAF5, CD37, PTPN6, PTGR3, AMIGO3, BLOC1S4, LRRC58, CORO7-PAM16, KIAA1143, RILPL2, GPI, UBAC2, IL32, LSM7, TNFRSF1B, TSSK3, PDE7A, SPPL2B, KNL1, FBXO41, USP27X, SNORD18C, STX10, LDAH, CCPG1,
ILF3, SNRNP70, SCAF4, MAST3, SNORA5B, GOLGA6L5P, PTCH2, LINC00115, SNORD103A, TUBE1, TRIM27, AP4E1, DDOST, SCART1, XPO6, APMAP, TMPPE, ZNF449, PPIP5K1, ZNF815P, GABBR1, MRPL18, FAM86EP, MAP3K4, INE2,
RGS12, C1orf159, RBM12B-AS1, AGER, TIMM44, IRAG1, B3GALT6, SEPSECS, SNORA9, LOC100506518, DNAAF4-CCPG1, TAX1BP1, NKTR, CCDC7, NPIPB5, RBM5-AS1, TMOD4, DNAH1, SMARCC1, RLIM, KIF22, WASH7P, RHOG, SMPD5, PEX3,
SNORD23, SPIN2B, PDZD7, MCIDAS, OMA1, TMEM185B, LOC646214, ZBTB48, ZRANB2-AS1, CENPA, TMC8, CSNK2A1, ZNF248, UPF3B, PARP3, SNORD18A, NIPSNAP3A, XPO7, NUFIP1, FBXL22, CALR, SNRNP200, TOR2A, ANXA6, GNL3L,
QSOX1, ANKRD28, CA5B, ACSBG2, PARS2, OGG1, ZFAND2B, SCLT1, LOC653160, ANP32CP, ARHGAP33, SRPK3, NOP14, BTBD9, ACACB, PTGS1, LOC729737, HERC2P9, KIF14, CDK11B, MTM1, SERPINB1, SNORD18B, MIR4321, EFL1,
FLJ32255, PRICKLE4, HAGHL, VPS39, SLC9A3, LOC283693, PRKCD, MTRNR2L1, BLM, IMPA2, SLC12A5, KDM8, HMGN2, TSPAN10, FAHD2B, MTR, DRP2, SNORD89, HCFC1, NUDT3, AIFM1, NEK6, TMEM161A, EAF2, SCD,
PMS2P3, ZMYND10, FECH, ZNF619, PRPF38A, SERBP1, EPRS1, KCNIP2-AS1, CELA2B, GAMT, HADHB, DBP, TSPAN18, TLE3, RFT1, GPR153, PIGU, RFLNB, NXPE3, ABCD1, TBX6, MYPOP, WDR37, UNC79, TSHZ1,
LOC100288123, TIMM8A, EBLN2, VAT1, ADCK2, ANP32E, PCLAF, WDR82, ZNF555, SLC1A5, SMG1P2, SNORD19, SSBP3, LOC145783, ARID5A, CAMKMT, CATSPER2, EXOSC10, PSMF1, GINS1, RAD51, OGT, MIR3153, EML2-AS1, IPO13,
LYAR, PPFIA3, HPD, INPP4A, PIP4K2B, EOLA2-DT, CLCN5, HSP90AB1, RAB20, ARMC6, GRIPAP1, GPR146, LINC03124, GUCA1B, ST7L, SMARCD3, NONO, SLA2, TMEM217, GLI4, LOC100505771, VPS36, TARS3, TRMT61B, SNORA6,
ZNF524, VAMP8, AP5B1, USP49, CTBP1-DT, ERMARD, SMC1B, LOC390937, UBA52, NPB, ANKRD36B, RGL4, SHLD1, PTPN9, USP48, DENND4A, KDM4A, NFKBID, LOC100288162, CENPB, PACC1, CCDC150, TNFRSF13C, ACTMAP, ABCA17P,
RNF113A, TPX2, PGBD4, LAPTM5, DGLUCY, CSNK1G2, ZNF333, ADARB1, VPS33B, H6PD, MIR573, SLFNL1-AS1, RBM6, NPPA-AS1, USP19, BORA, ZC3H3, VMO1, TICRR, YJU2B, BTBD2, LSM11, TMCO6, ATAD2B, PLAGL2,
ARHGAP17, EIF4EBP1, RB1, TSNAX, AHSA2P, CARD8-AS1, FBXO24, IL17D, SHPRH, MMUT, MAPKAPK2, PUS10, SNORD37, RPL29, MED25, DOC2A, MRPL4, PUS1, DTWD1, VMA21, LOC100132287, MYO9A, GLIPR2, TCF12, MAP3K15,
RTN4RL2, MAD2L1BP, CPLANE2, MATN1-AS1, TYK2, KCNQ1, ORMDL1, TRAPPC5, GPSM3, JAK3, ATXN2L, ZNF169, DEXI, NRSN2-AS1, MIR186, UBL4A, BICRAL, GUSB, POMGNT2, SNORD86, PPIL6, XYLB, PIK3AP1, LRP5L, NPM3,
TFEB, PIKFYVE, HEXA, INPP5B, DDX20, EIF3C, COPE, ACTR8, PABIR2, FBXO46, SNORD87, BRICD5, TOLLIP-DT, SFT2D1, GRK4, LOC643387, MAP7D3, LOC153684, NOXA1, RBBP6, CD160, DCST2, ASMTL-AS1, RFX7, AMH,
DIS3, ADCY3, ZNF512, SPG11, ANKRD10-IT1, SNX32, SGF29, ENTPD1, TMEM143, TUFM, FOXP3, FERMT3, STXBP5L, MCTS2, FLVCR2, MAZ, FAAH, SLTM, OXNAD1, ZBED3, RPL32P3, WDFY2, KMT5C, FASTKD1, BRAT1,
SMG7-AS1, SNORD48, HCG27, DUSP7, TMEM229B, SNORD94, RTEL1, HNRNPA1L2, ZNF575, KIF2C, FANCD2OS, CCDC88B, SON, MIR3940, NMB, PLEKHA2, LINC03040, ICE2, MIR4469, HNRNPU, RPEL1, NT5M, CAD, NUP133, FAM81A,
GNG7, KDM4A-AS1, MIR4745, PCP2, LILRB3, HLA-DOB, ACVR2B, MSRA, NEIL3, CCDC62, ITGA5, LOC100129104, BUB1B, HS6ST1, VAMP1, WDR91, NSUN5P2, MATN1, LRFN3, LOC100134368, LOC100506459, C3orf49, SEC13, P3H1, RABL2B,
ATXN7L1, STARD9, PCNX1, CPNE5, PPARGC1B, WHAMMP3, LRTM3, KIF21B, GZF1, RAVER1, UNC93B1, CPT1B, PDCD2, CLDN20, RHOU, C2orf92, PAN3-AS1, SPIN2A, DLX4, MND1, RPL4, GNRH1, XPO1, LOC731605, TMEM198B,
BTBD1, PARPBP, ATAD3A, SSBP4, PREX1, DNMT1, SLC1A4, SYNCRIP, VPS13A-AS1, ABHD14B, RAMAC, JARID2, ZNF692, ITGAL, MPC1, LOC401127, MKNK1-AS1, SAE1, TBC1D10C, ZKSCAN8, RXRB, HDAC8, KLHL15, TPK1, PI4K2B,
ICMT-DT, ELK1, CATIP, PHGDH, AMHR2, UPF3A, CLASP2, RUMY2, SMNDC1, ANKRD44, MCTP1, P2RY11, NSUN5P1, GPCPD1, HPS4, RABL3, SCAND2P, DNAJC27, CREB3L2, SQOR, PRORSD1P, MSTO2P, TENT5C, ABCF1, LOC100289092,
TMEM201, FAM174C, ARPC4-TTLL3, USP27X-DT, DAGLB, PLCG2, FBXL6, PDLIM2, KCNIP2, PM20D2, BRME1, ADAMTS7, MIR4639, ARHGAP30, KCNK6, ME2, LOC645405, ICAM3, PCID2, CHTF18, BIRC6, SLC22A20P, HPS6, LINS1, USP2-AS1,
MIR1254-1, RUMY1, ZMYND12, PRKDC, VASH1, PEX6, FBXL12, CD72, MFSD1, ELOVL5, NDUFAF7, RIN3, GGACT, MCM4, METTL5, TGFB1, C19orf73, HIRIP3, WDR75, POLR1HASP, C15orf62, YPEL2, FAM228B, UQCRC2, STAG3L2,
PPP2R3B, LOC93622, CDC25A, TLNRD1, AIFM3, SORD, TRAM2-AS1, ATRIP, CRLS1, HIPK1, DCAF15, GNA15, SLC15A2, DERL3, UVSSA, NOP56, NRN1L, PI4KAP2, MPLKIP, SMC4, POM121, MED26, EDC3, SEMA4A, CYP3A7,
COQ8A, CCAR2, SNRNP48, PLA2G4B, MPZ, POLR1G, LOC730183, KDM5C, MED23, ELAVL1, STX16-NPEPL1, ATP6AP1, NAAA, HEATR1, TACC3, SELPLG, CITED2, KATNBL1, FIG4, AKAP8L, GMFG, TMEM121B, ANPEP, ISOC2, RECK,
ITGA7, UBA1, LOC100507557, MBP, ACADS, SLC43A3, STARD4-AS1, TMCC1-DT, TKT, DRC8, STK38, LACTB, ZNF445, ZNF589, THEMIS2, QTRT1, C9orf72, RAD54L2, MRPS25, KRABD3, FOXO4, CCNL2, TTF2, LRRC24, TCERG1,
GPT, TARBP1, HNRNPR, EPOP, NADK, FADS2, EXOSC5, NCAPG2, ZRSR2, PATL2, TFR2, LINC00342, METTL8, EGLN2, LRPPRC, ACSF3, SH2B1, ZFYVE28, TYMSOS, CALHM2, RUFY1, ZNF592, LRRC69, INTS9

Low expression (129):
- REEP3 (receptor accessory protein 3)
- ZNF678 (zinc finger protein 678)
- HDAC4 (histone deacetylase 4)
- ATF6 (activating transcription factor 6)
- HSD17B7 (hydroxysteroid 17-beta dehydrogenase 7)
- ZNF562 (zinc finger protein 562)
- DOLPP1 (dolichyldiphosphatase 1)
- RMDN2 (regulator of microtubule dynamics 2)
- GGH (gamma-glutamyl hydrolase)
- MOCS2 (molybdenum cofactor synthesis 2)
- VEGFB (vascular endothelial growth factor B)
- HNRNPLL (heterogeneous nuclear ribonucleoprotein L like)
- SDCBP (syndecan binding protein)
- TCTN2 (tectonic family member 2)
- ZNF485 (zinc finger protein 485)
- PACS1 (phosphofurin acidic cluster sorting protein 1)
- RGMB (repulsive guidance molecule BMP co-receptor b)
- ACP6 (acid phosphatase 6, lysophosphatidic)
- MORN4 (MORN repeat containing 4)
- FNIP1 (folliculin interacting protein 1)
- ANO7 (anoctamin 7)
- E2F7 (E2F transcription factor 7)
- IFT172 (intraflagellar transport 172)
- KRABD2 (KRAB domain containing 2)
- WWP1 (WW domain containing E3 ubiquitin protein ligase 1)
- ZNF441 (zinc finger protein 441)
- SGPP1 (sphingosine-1-phosphate phosphatase 1)
- PYCR1 (pyrroline-5-carboxylate reductase 1)
- FAIM (Fas apoptotic inhibitory molecule)
- ELOVL6 (ELOVL fatty acid elongase 6)
- SLC25A4 (solute carrier family 25 member 4)
- EXOC6B (exocyst complex component 6B)
- SEPTIN11 (septin 11)
- NIPA1 (NIPA magnesium transporter 1)
- ZNF19 (zinc finger protein 19)
- TSG101 (tumor susceptibility 101)
- ATP6V0A1 (ATPase H+ transporting V0 subunit a1)
- EPN2 (epsin 2)
- TP53TG1 (TP53 target 1)
- KCMF1 (potassium channel modulatory factor 1)
- AFF4 (ALF transcription elongation factor 4)
- CD59 (CD59 molecule (CD59 blood group))
- ZNF599 (zinc finger protein 599)
- CCDC50 (coiled-coil domain containing 50)
- RRAS2 (RAS related 2)
- BLMH (bleomycin hydrolase)
- CYP2U1 (cytochrome P450 family 2 subfamily U member 1)
- ACOT2 (acyl-CoA thioesterase 2)
- AZIN2 (antizyme inhibitor 2)
- LRP6 (LDL receptor related protein 6)
- COG4 (component of oligomeric golgi complex 4)
- HECTD2 (HECT domain E3 ubiquitin protein ligase 2)
- COPS9 (COP9 signalosome subunit 9)
- C14orf93 (chromosome 14 open reading frame 93)
- LOC100130950
- IKZF2 (IKAROS family zinc finger 2)
- EXT1 (exostosin glycosyltransferase 1)
- LOC257396
- TRIB1 (tribbles pseudokinase 1)
- PLXNB2 (plexin B2)
- ACP2 (acid phosphatase 2, lysosomal)
- SYNE2 (spectrin repeat containing nuclear envelope protein 2)
- NBR1 (NBR1 autophagy cargo receptor)
- UQCRQ (ubiquinol-cytochrome c reductase complex III subunit VII)
- SYNJ2BP (synaptojanin 2 binding protein)
- TMEM132A (transmembrane protein 132A)
- PFKM (phosphofructokinase, muscle)
- ZNF823 (zinc finger protein 823)
- KLF11 (KLF transcription factor 11)
- OXR1 (oxidation resistance 1)
- AGAP1 (ArfGAP with GTPase domain, ankyrin repeat and PH domain 1)
- SPR (sepiapterin reductase)
- ZMAT3 (zinc finger matrin-type 3)
- ZNF812P (zinc finger protein 812, pseudogene)
- KIF3A (kinesin family member 3A)
- HINT1 (histidine triad nucleotide binding protein 1)
- ZNF765 (zinc finger protein 765)
- SEC14L1 (SEC14 like lipid binding 1)
- INTU (inturned planar cell polarity protein)
- JKAMP (JNK1/MAPK8 associated membrane protein)
- ZC3HAV1L (ZC3HAV1 like)
- CPLANE1 (ciliogenesis and planar polarity effector complex subunit 1)
- PAWR (pro-apoptotic WT1 regulator)
- MNAT1 (MNAT1 component of CDK activating kinase)
- SHROOM1 (shroom family member 1)
- SMAD5 (SMAD family member 5)
- P4HA2 (prolyl 4-hydroxylase subunit alpha 2)
- ZNF283 (zinc finger protein 283)
- CCDC47 (coiled-coil domain containing 47)
- ACCS (1-aminocyclopropane-1-carboxylate synthase homolog (inactive))
- ZBTB41 (zinc finger and BTB domain containing 41)
- SEPTIN2 (septin 2)
- LCA5 (lebercilin LCA5)
- MBOAT2 (membrane bound glycerophospholipid O-acyltransferase 2)
- ABCA11P (ATP binding cassette subfamily A member 11, pseudogene)
- MACF1 (microtubule actin crosslinking factor 1)
- HYKK (hydroxylysine kinase)
- EVI5 (ecotropic viral integration site 5)
- IFT43 (intraflagellar transport 43)
- NCBP2 (nuclear cap binding protein subunit 2)
- DENND5B (DENN domain containing 5B)
- RNF121 (ring finger protein 121)
- C3orf52 (chromosome 3 open reading frame 52)
- FBXO16 (F-box protein 16)
- CEP70 (centrosomal protein 70)
- CBX1 (chromobox 1)
- HEY1 (hes related family bHLH transcription factor with YRPW motif 1)
- RXYLT1 (ribitol xylosyltransferase 1)
- CANT1 (calcium activated nucleotidase 1)
- LHFPL2 (LHFPL tetraspan subfamily member 2)
- CPLX1 (complexin 1)
- AGL (amylo-alpha-1,6-glucosidase and 4-alpha-glucanotransferase)
- EIF1 (eukaryotic translation initiation factor 1)
- UBE2Z (ubiquitin conjugating enzyme E2 Z)
- MTMR2 (myotubularin related protein 2)
- BTBD3 (BTB domain containing 3)
- COBLL1 (cordon-bleu WH2 repeat protein like 1)
- MORC4 (MORC family CW-type zinc finger 4)
- SVIP (small VCP interacting protein)
- PHAX (phosphorylated adaptor for RNA export)
- CFAP20DC (CFAP20 domain containing)
- RTKN (rhotekin)
- LINC00674 (long independently transcribed non-coding RNA 674)
- TMEM9B (TMEM9 domain family member B)
- WDR35 (WD repeat domain 35)
- LINC01278 (long independently transcribed non-coding RNA 1278)
- STAMBP (STAM binding protein)
- ALDH3A2 (aldehyde dehydrogenase 3 family member A2)
- HDLBP (high density lipoprotein binding protein)

Gene set: U-937
